# Clumsiness

Organism: Homo sapiens
Source: DisGeNET, all sources
Class: Sign or Symptom

Score 0.1 to 0.3 (48):
ACTA1 ARSA ATP2B3 ATP7B CAPN3 CAV3 TPP1 CLN5 DCC CLN8 AFF2 GJB1 GRIN2B KCNA1 KCNC3 MAPT ATXN3 NEB PRNP PSAP RAD51 SCN8A SLC22A5 TIA1 NKX2-1
TPM2 TPM3 TTN UBE3A PLA2G6 NTN1 KMT2B SCO2 DNAL4 KLHL41 POLR3A RNF125 DARS2 CWF19L1 TWNK SLC52A2 ALG13 PANK2 MYPN SLC52A3 RNF168 HEPACAM KBTBD13

UMLS: C0233844
